Electrolyte imbalance
Homo sapiens, Enrichr library PheWeb 2019

Set type: genes mapped to variants associated with a trait
Resource: http://pheweb.sph.umich.edu/

Genes (25):
- AKAP9 (A-kinase anchoring protein 9)
- ALCAM (activated leukocyte cell adhesion molecule)
- B3GNT2 (UDP-GlcNAc:betaGal beta-1,3-N-acetylglucosaminyltransferase 2)
- COMMD1 (copper metabolism domain containing 1)
- CRMP1 (collapsin response mediator protein 1)
- CTD-3214H19.16
- CTNNA2 (catenin alpha 2)
- EPHA5 (EPH receptor A5)
- FLT1 (fms related receptor tyrosine kinase 1)
- ICE1 (interactor of little elongation complex ELL subunit 1)
- INTU (inturned planar cell polarity protein)
- LMO1 (LIM domain only 1)
- MTERF1 (mitochondrial transcription termination factor 1)
- NES (nestin)
- NR2F1 (nuclear receptor subfamily 2 group F member 1)
- NYAP2 (neuronal tyrosine-phosphorylated phosphoinositide-3-kinase adaptor 2)
- PPP1R14C (protein phosphatase 1 regulatory inhibitor subunit 14C)
- PRELP (proline and arginine rich end leucine rich repeat protein)
- RBFOX1 (RNA binding fox-1 homolog 1)
- RTTN (rotatin)
- RUFY2 (RUN and FYVE domain containing 2)
- SEM1 (SEM1 26S proteasome subunit)
- SLC25A16 (solute carrier family 25 member 16)
- TRAPPC5 (trafficking protein particle complex subunit 5)
- UNC80 (unc-80 subunit of NALCN channel complex)
